GO term: chemokine receptor binding
Species: Gallus gallus
Database: Gene Ontology annotations
Description: Binding to a chemokine receptor.
Identifier: GO:0042379
Parent terms: is a G protein-coupled receptor binding; is a cytokine receptor binding
Child terms with annotated genes: chemokine activity (24); CXCR chemokine receptor binding (5); CCR chemokine receptor binding (24)
Aspect: molecular function
Evidence codes: IBA biological aspect of ancestor; IEA electronic annotation

Genes annotated directly (4):
- CCL17 (C-C motif chemokine ligand 17): enables, IEA
- CCL20 (C-C motif chemokine ligand 20): enables, IEA
- CCL36 (C-C motif chemokine ligand 33): enables, IEA
- S100A14 (S100 calcium binding protein A14): enables, IBA

Further genes annotated to more specific terms (39):
- AvBD11 (avian beta-defensin 11)
- AvBD1 (avian beta-defensin 1)
- CXCL13L3 (C-X-C motif chemokine ligand 13-like 3)
- AvBD5 (avian beta-defensin 5)
- CCL30A (C-C motif chemokine ligand 30A)
- CXCL14 (C-X-C motif chemokine ligand 14)
- AvBD3 (avian beta-defensin 3)
- AvBD14 (avian beta-defensin 14)
- CXCL13L1 (C-X-C motif chemokine ligand 13 like 1)
- IL8L2 (interleukin 8 like 2)
- CCL29 (C-C motif chemokine ligand 29)
- P46157
- CCL30B (C-C motif chemokine ligand 30B)
- AvBD13 (avian beta-defensin 13)
- AvBD10 (avian beta-defensin 10)
- CXCL13 (C-X-C motif chemokine ligand 13)
- AvBD6 (avian beta-defensin 6)
- A0A8V0XMR8
- CX3CL1 (C-X3-C motif chemokine ligand 1)
- ITCH (itchy E3 ubiquitin protein ligase)
- AvBD7 (avian beta-defensin 7)
- AvBD9 (avian beta-defensin 9)
- AvBD4 (avian beta-defensin 4)
- CCLL33 (C-C motif chemokine ligand 33)
- A0A8V0YVQ4
- CCL19 (C-C motif chemokine ligand 19)
- DEFB4A (defensin beta 4A)
- CCL31 (C-C motif chemokine ligand 31)
- CXCL12 (C-X-C motif chemokine ligand 12)
- MSMP (microseminoprotein, prostate associated)
- CCL4
- NES (nestin)
- CCLI8 (C-C motif chemokine ligand 18)
- CXCL8 (C-X-C motif chemokine ligand 8)
- NARS (asparaginyl-tRNA synthetase)
- CXCL21 (C-X-C motif chemokine ligand 21)
- IL8L1 (interleukin 8-like 1)
- AvBD8 (avian beta-defensin 8)
- CCL5 (C-C motif chemokine ligand)
